Organism: Mus musculus
Source: miEAA, GO Annotations indirect mature

microRNAs (11):
mmu-miR-3100-3p, mmu-miR-342-3p, mmu-miR-377-3p, mmu-miR-466f-3p, mmu-miR-466f-5p, mmu-miR-466q, mmu-miR-467f, mmu-miR-542-3p, mmu-miR-669c-3p, mmu-miR-672-3p, mmu-miR-704

microRNA set: establishment of RNA localization to telomere (GO:0097694)
